Gene set: skin edema
Species: Mus musculus (genes given as human orthologs)
Database: Harmonizome dataset MPO Gene-Phenotype Associations
Description: accumulation of an excessive amount of fluid in the skin layers or just underneath the skin (Mammalian Phenotype Ontology, MP_0001786)
Link: http://www.informatics.jax.org/searches/Phat.cgi?id=MP:0001786
Set type: phenotype
Association: gene-phenotype associations from phenotyping studies of knockout mice
Measurement: association by various assays depending on phenotype

Genes (45):
- FLG (filaggrin)
- MME (membrane metalloendopeptidase)
- ATE1 (arginyltransferase 1)
- KAT6A (lysine acetyltransferase 6A)
- DSG4 (desmoglein 4)
- SOX18 (SRY-box transcription factor 18)
- PDGFRA (platelet derived growth factor receptor alpha)
- LPAR4 (lysophosphatidic acid receptor 4)
- ANGPT2 (angiopoietin 2)
- RB1 (RB transcriptional corepressor 1)
- PLVAP (plasmalemma vesicle associated protein)
- RXRA (retinoid X receptor alpha)
- PDGFB (platelet derived growth factor subunit B)
- TBX1 (T-box transcription factor 1)
- TAL1 (TAL bHLH transcription factor 1, erythroid differentiation factor)
- GNAS (GNAS complex locus)
- JMJD6 (jumonji domain containing 6, arginine demethylase and lysine hydroxylase)
- MECOM (MDS1 and EVI1 complex locus)
- PSEN1 (presenilin 1)
- FLVCR1 (FLVCR choline and heme transporter 1)
- PKD1 (polycystin 1, transient receptor potential channel interacting)
- MORF4L1 (mortality factor 4 like 1)
- DNM1L (dynamin 1L)
- NFKBIZ (NFKB inhibitor zeta)
- ZFPM2 (zinc finger protein, FOG family member 2)
- TBK1 (TANK binding kinase 1)
- XPA (XPA, DNA damage recognition and repair factor)
- NEU1 (neuraminidase 1)
- RYR1 (ryanodine receptor 1)
- NOTCH2 (notch receptor 2)
- SC5D (sterol-C5-desaturase)
- NPRL3 (NPR3 like, GATOR1 complex subunit)
- TIE1 (tyrosine kinase with immunoglobulin like and EGF like domains 1)
- PBX1 (PBX homeobox 1)
- PAK1IP1 (PAK1 interacting protein 1)
- KMT2A (lysine methyltransferase 2A)
- RUNX1 (RUNX family transcription factor 1)
- SOS1 (SOS Ras/Rac guanine nucleotide exchange factor 1)
- SMAD7 (SMAD family member 7)
- CLEC1B (C-type lectin domain family 1 member B)
- PPP1R13B (protein phosphatase 1 regulatory subunit 13B)
- FASLG (Fas ligand)
- SHARPIN (SHANK associated RH domain interactor)
- GLI3 (GLI family zinc finger 3)
- RELB (RELB proto-oncogene, NF-kB subunit)
